# prostaglandin metabolic process

Organism: Rattus norvegicus
Source: Gene Ontology annotations
Aspect: biological process
Evidence codes: IBA biological aspect of ancestor; IDA direct assay; IEA electronic annotation; IMP mutant phenotype; ISO sequence orthology; ISS sequence or structural similarity

The chemical reactions and pathways involving prostaglandins, any of a group of biologically active metabolites which contain a cyclopentane ring due to the formation of a bond between two carbons of a fatty acid. They have a wide range of biological activities.

Genes annotated directly (17):
- Ptges3 (prostaglandin E synthase 3): involved in, IMP PMID:21334450
- Cyp2s1 (cytochrome P450, family 2, subfamily s, polypeptide 1): involved in, IEA; ISO
- Hpgds (hematopoietic prostaglandin D synthase): acts upstream of or within, ISO | involved in, ISS; ISO
- Ptgr2 (prostaglandin reductase 2): involved in, IEA; ISS; IBA; ISO
- Hpgd (15-hydroxyprostaglandin dehydrogenase): involved in, IDA PMID:18058808; ISS; IBA; IEA; 1 more
- Gstm1 (glutathione S-transferase mu 1): involved in, ISS; ISO
- Akr1c2 (aldo-keto reductase family 1, member C2): involved in, IBA; ISO
- Gsta1 (glutathione S-transferase alpha 1): involved in, ISO
- Akr1b7 (aldo-keto reductase family 1, member B7): involved in, IEA
- Ces2h (carboxylesterase 2H): involved in, ISO
- Akr1b1 (aldo-keto reductase family 1 member B1): involved in, IEA
- Ptgr1 (prostaglandin reductase 1): involved in, IBA; ISO
- Acox1 (acyl-CoA oxidase 1): involved in, ISS; IEA; ISO
- Tnfrsf1a (TNF receptor superfamily member 1A): involved in, IEA
- Gstp1 (glutathione S-transferase pi 1): involved in, ISS; IEA; ISO
- Akr1c3 (aldo-keto reductase family 1, member C3): involved in, IBA; ISO
- Gsta2 (glutathione S-transferase alpha 2): involved in, ISS

Genes annotated directly: involved in, IBA (5):
Akr1c14, Akr1c12, Akr1c13, Akr1c12l1, Akr1c19

Genes annotated directly: acts upstream of or within, ISO (5):
Pdpn, Comt, Atp6v1b1, Ptgs1, Ptges

Further genes annotated to more specific terms (22):
AABR07054614.1, Akr1c8, Bdkrb1, Cd74, Cthrc1, Daglb, Mif, Pla2g10, Pla2g4a, Pla2g4f, Pnpla8, Prxl2b, Ptgds, Ptges2, Ptges3l, Ptges3l1, Ptgis, Ptgs2, Sco1, Sigmar1, Sphk1, Tbxas1

Identifier: GO:0006693
Synonyms: prostaglandin metabolism
Parent terms: is a prostanoid metabolic process
Child terms with annotated genes: prostaglandin biosynthetic process (26)
